Set: Laryngocele
Species: Homo sapiens
Database: Enrichr library Rare Diseases AutoRIF ARCHS4 Predictions
Set type: genes associated with a disease
Resource: https://amp.pharm.mssm.edu/geneshot/

Genes (200):
ABCA2, ABL1, AC255361.1, ACAP3, ADAM11, ADGRB2, ADGRL1, ADORA1, AIF1L, AK5, AQP4, ARHGAP23, ARHGEF25, ARHGEF4, ASPNAT, ATN1, ATP1A2, ATXN7L3, B3GAT1, B4GALT2, BCAR1, BIN1, BRSK1, BTBD2, CARM1,
CARNS1, CDC34, CDC42BPB, CDK18, CDK2AP1, CENPB, CEP170B, CERCAM, CERS1, CLIP2, CLSTN1, CLTB, COBL, CRNN, CSNK1E, CTIF, DAAM2, DAB2IP, DBNDD2, DCTN1, DGCR2, DLG4, DNAJB2, DVL1, EPHB4,
ERMN, FA2H, FAIM2, FAM168A, FAM168B, FBXL19, FGF1, FHL1, FOXO4, GABBR1, GALNT17, GFAP, GIPC1, GIT1, GPD1, GPRC5B, GTF2IP4, HAPLN2, HCN2, HSPA2, HSPB2-C11orf52, IGSF8, IL17D, INTS1, ITGA7,
ITM2C, ITPK1, KCNJ10, KCNJ9, KIF1A, KIF1C, KLC2, KLHL41, KLK13, KRT78, LGI3, LIPE, LLGL1, LMTK3, LRIG1, LRP3, LRP4, LRRC8A, LYNX1, LZTS2, MAG, MAP1A, MAP3K10, MAP4, MAP6D1,
MAPK8IP1, MBP, MEGF8, MOG, MPRIP, MT3, MTA1, MTSS2, MTURN, MUC21, MUC22, MUC7, MXD4, MYH8, NACC1, NACC2, NCDN, NCOR2, NCS1, NDRG2, NDST1, NELFB, NEURL4, NFIX, NOTCH1,
NRXN2, NT5DC2, OLFM2, OLIG1, PACS2, PACSIN3, PALM, PAQR6, PCDH1, PCDHGC3, PDZD4, PIP5K1C, PKD1, PLEKHB1, PLEKHG3, PLP1, PLXNB3, POLRMT, PPL, PPP1R14B, PPP3R1, PRKAR1B, PRR12, PRR18, PTGDS,
PTGES2, PTPA, PTPN11, RANGAP1, RAPGEF3, RP11-766F14.2, S100B, SASH1, SBF1, SCAF1, SCN4B, SCRIB, SENP3, SEPTIN4, SEPTIN8, SHISA4, SKI, SLAIN1, SLC1A2, SLC20A2, SLC25A18, SLC25A23, SNPH, SOX8, SPNS2,
SPRR3, SPTAN1, SPTBN1, SPTBN2, STK25, STRN4, TAOK2, TEF, TGM3, THRA, TIMP4, TLN2, TMEM235, TMEM250, TNK2, TNNT3, TOM1L2, TPPP, TRIM28, UBE2M, USP5, ZBTB47, ZC3H7B, ZCCHC24, ZNF358
